GPI-anchor transamidase activity
Aspergillus nidulans FGSC A4, Gene Ontology annotations

Catalysis of the formation of the linkage between a protein and a glycosylphosphatidylinositol anchor. The reaction probably occurs by subjecting a peptide bond to nucleophilic attack by the amino group of ethanolamine-GPI, transferring the protein from a signal peptide to the GPI anchor.

Identifier: GO:0003923
Parent terms: is a cysteine-type endopeptidase activity; is a transferase activity, transferring nitrogenous groups
Aspect: molecular function
Evidence codes: IBA biological aspect of ancestor; IEA electronic annotation

Genes annotated directly (1):
- ANIA_00871 (GPI-anchor transamidase): enables, IBA; IEA
